# AMPA glutamate receptor complex (GO:0032281)

Organism: Caenorhabditis elegans
Source: WormEnrichr library Coexpression Predicted GO Cellular Component 2018
Set type: genes predicted for the term from their co-expression with genes already linked to it

Genes (200):
lgc-12, cdkl-1, unc-4, unc-30, sulp-1, deg-3, ncx-5, hot-8, lgc-25, unc-103, npr-26, unc-1, ins-1, mod-1, acr-19, str-240, K03A1.4, amt-2, npr-9, pcdr-1, slo-2, lgc-24, jnk-1, dop-2, ptl-1,
ast-1, sng-1, shw-3, str-135, twk-40, mec-3, lgc-39, mec-7, twk-44, scd-2, unc-25, tbc-8, trk-1, lgc-38, pag-3, T23G4.2, osm-5, lgc-10, sad-1, exp-1, shw-1, mod-5, nmr-1, sro-1, lgc-57,
cpx-1, ser-2, unc-38, lim-9, lev-1, cal-8, lgc-40, C09G1.4, cal-4, glr-1, aptf-1, gpa-3, str-97, ubc-17, lad-2, mpz-1, lgc-30, klp-13, T08G11.3, daf-38, unc-73, npr-3, gcy-18, F26E4.3, amt-3,
che-12, clh-2, unc-58, mapk-15, ida-1, twk-43, hot-2, gar-2, cha-1, dop-3, seb-3, unc-80, npr-18, tba-5, casy-1, ocr-3, gpa-2, lgc-26, inpp-1, twk-3, lite-1, ceh-31, str-260, odr-2, tsp-7,
ceh-23, ceh-24, gpa-6, gpa-7, lgc-41, unc-17, abts-1, gcy-8, mab-9, F43C9.2, sru-38, tmc-1, acr-14, tyra-3, npr-1, hpo-30, lgc-58, qui-1, lgc-46, gnrr-1, lgc-4, hot-5, acr-6, unc-18, glc-4,
trp-1, acr-9, dop-1, dop-6, unc-79, cho-1, unc-119, ncx-4, tbc-16, mec-17, npr-28, cmk-1, egl-23, gnrr-4, egl-47, egl-21, acr-2, npr-16, jun-1, cwp-5, dop-5, glc-3, tyra-2, molo-1, lron-14,
gar-1, npr-4, lgc-37, twk-29, ckk-1, lev-10, npr-17, ubc-21, twk-35, E02A10.3, des-2, twk-17, egl-36, unc-46, acr-23, unc-86, lgc-36, lgc-56, acr-15, mec-12, osm-10, abts-3, lgc-53, hot-9, twk-14,
sol-1, sta-1, mec-4, twk-47, npr-27, cal-2, unc-104, nhr-258, cup-4, mgl-3, ssu-1, unc-77, ser-7, lim-4, twk-23, npr-24, unc-10, hot-3, mps-1, fax-1, che-2, acr-12, rab-3, dyf-6, egl-2
